Organism: Homo sapiens
Source: miEAA, GO Annotations indirect mature

microRNAs (325):
hsa-miR-6503-5p, hsa-miR-181b-5p, hsa-miR-34b-3p, hsa-miR-204-5p, hsa-miR-148b-3p, hsa-miR-16-5p, hsa-miR-374b-5p, hsa-miR-3689b-3p, hsa-miR-1915-5p, hsa-let-7d-5p, hsa-miR-124-3p, hsa-miR-3606-3p, hsa-miR-15b-5p, hsa-miR-938, hsa-miR-6832-5p, hsa-miR-6883-5p, hsa-miR-181c-5p, hsa-miR-4722-5p, hsa-miR-3125, hsa-miR-3926, hsa-miR-181a-5p, hsa-miR-20a-3p, hsa-miR-449a, hsa-miR-92a-3p, hsa-miR-185-3p,
hsa-miR-181d-5p, hsa-miR-3680-3p, hsa-miR-8063, hsa-miR-615-3p, hsa-miR-6827-5p, hsa-miR-501-5p, hsa-miR-369-3p, hsa-miR-4755-3p, hsa-miR-6873-3p, hsa-miR-4303, hsa-miR-7106-5p, hsa-miR-4516, hsa-miR-6780a-5p, hsa-miR-6893-3p, hsa-miR-3940-3p, hsa-miR-6794-5p, hsa-miR-4489, hsa-miR-26b-5p, hsa-miR-148a-5p, hsa-miR-4708-3p, hsa-miR-370-3p, hsa-miR-296-3p, hsa-miR-3622a-5p, hsa-miR-4259, hsa-miR-557,
hsa-miR-4648, hsa-miR-4728-5p, hsa-miR-4652-5p, hsa-miR-3689c, hsa-miR-6743-5p, hsa-miR-548q, hsa-miR-548c-3p, hsa-miR-214-3p, hsa-miR-34a-5p, hsa-miR-920, hsa-miR-6893-5p, hsa-miR-4641, hsa-miR-513a-3p, hsa-miR-7113-5p, hsa-miR-25-3p, hsa-miR-4520-3p, hsa-miR-29c-3p, hsa-miR-3620-5p, hsa-miR-939-5p, hsa-miR-577, hsa-miR-4441, hsa-miR-141-5p, hsa-miR-548f-3p, hsa-miR-2116-3p, hsa-miR-4801,
hsa-miR-3138, hsa-miR-4435, hsa-miR-6806-5p, hsa-miR-5591-5p, hsa-miR-4271, hsa-miR-29a-5p, hsa-miR-1302, hsa-miR-6090, hsa-miR-16-2-3p, hsa-miR-186-5p, hsa-miR-4762-3p, hsa-miR-7160-5p, hsa-miR-3914, hsa-miR-518a-5p, hsa-miR-6856-5p, hsa-miR-5011-5p, hsa-miR-1226-3p, hsa-miR-367-3p, hsa-miR-527, hsa-miR-6765-5p, hsa-miR-497-5p, hsa-miR-149-3p, hsa-miR-122-5p, hsa-miR-744-5p, hsa-miR-3147,
hsa-miR-6895-3p, hsa-miR-541-5p, hsa-miR-6873-5p, hsa-miR-4257, hsa-miR-548s, hsa-miR-93-3p, hsa-miR-5699-3p, hsa-miR-410-3p, hsa-miR-548az-3p, hsa-miR-6760-5p, hsa-miR-520h, hsa-miR-298, hsa-miR-4537, hsa-miR-17-3p, hsa-miR-6859-5p, hsa-miR-374a-5p, hsa-miR-1301-3p, hsa-miR-5703, hsa-miR-339-5p, hsa-miR-6785-5p, hsa-miR-4753-3p, hsa-miR-2467-3p, hsa-miR-4688, hsa-miR-3150b-3p, hsa-miR-195-3p,
hsa-miR-5698, hsa-miR-4298, hsa-miR-218-5p, hsa-miR-4649-3p, hsa-miR-2276-3p, hsa-miR-6870-5p, hsa-miR-137-3p, hsa-miR-6850-3p, hsa-miR-3922-5p, hsa-miR-484, hsa-miR-145-5p, hsa-miR-5006-3p, hsa-miR-650, hsa-miR-3672, hsa-miR-4527, hsa-miR-4713-5p, hsa-miR-4731-3p, hsa-miR-149-5p, hsa-miR-3117-5p, hsa-miR-6818-3p, hsa-miR-1825, hsa-miR-4768-3p, hsa-miR-1233-5p, hsa-miR-7-5p, hsa-miR-1225-3p,
hsa-miR-492, hsa-miR-130b-5p, hsa-miR-4635, hsa-miR-451b, hsa-miR-4270, hsa-miR-873-3p, hsa-miR-450b-5p, hsa-miR-561-5p, hsa-miR-6825-5p, hsa-miR-193b-3p, hsa-miR-1273h-5p, hsa-miR-4262, hsa-miR-766-3p, hsa-miR-30a-5p, hsa-miR-433-3p, hsa-miR-6799-5p, hsa-miR-335-5p, hsa-miR-6884-5p, hsa-miR-6741-5p, hsa-miR-4282, hsa-miR-6086, hsa-miR-4772-3p, hsa-miR-6779-5p, hsa-miR-4684-5p, hsa-miR-500a-3p,
hsa-miR-8071, hsa-miR-889-3p, hsa-miR-6780b-5p, hsa-miR-4784, hsa-miR-148a-3p, hsa-miR-15a-5p, hsa-miR-377-5p, hsa-miR-6833-3p, hsa-miR-513c-3p, hsa-miR-29b-1-5p, hsa-miR-26a-5p, hsa-miR-4674, hsa-miR-6830-5p, hsa-miR-4793-5p, hsa-miR-4723-5p, hsa-miR-6778-5p, hsa-miR-485-5p, hsa-miR-4283, hsa-miR-6499-3p, hsa-miR-5681a, hsa-miR-128-3p, hsa-miR-6758-5p, hsa-miR-3925-5p, hsa-miR-4755-5p, hsa-miR-5186,
hsa-miR-1910-3p, hsa-miR-4496, hsa-miR-455-3p, hsa-miR-211-5p, hsa-miR-3144-5p, hsa-miR-626, hsa-miR-507, hsa-miR-6716-5p, hsa-miR-4533, hsa-miR-32-5p, hsa-miR-4530, hsa-miR-940, hsa-miR-365a-3p, hsa-miR-3612, hsa-miR-874-3p, hsa-miR-4487, hsa-miR-361-3p, hsa-miR-1247-3p, hsa-miR-4768-5p, hsa-miR-6722-3p, hsa-miR-7111-5p, hsa-miR-548ar-3p, hsa-miR-5692b, hsa-miR-6077, hsa-miR-5692c,
hsa-miR-764, hsa-miR-4796-3p, hsa-miR-92b-3p, hsa-miR-375-3p, hsa-miR-5582-5p, hsa-miR-1909-3p, hsa-miR-4423-3p, hsa-miR-6511a-5p, hsa-miR-7977, hsa-miR-103a-3p, hsa-miR-152-3p, hsa-miR-623, hsa-miR-3934-5p, hsa-miR-320a-3p, hsa-miR-505-5p, hsa-miR-150-5p, hsa-miR-382-5p, hsa-miR-6832-3p, hsa-miR-34c-5p, hsa-miR-1233-3p, hsa-miR-151a-5p, hsa-miR-1277-5p, hsa-miR-33a-3p, hsa-miR-6878-5p, hsa-miR-3677-5p,
hsa-miR-3165, hsa-miR-1238-5p, hsa-miR-5003-5p, hsa-miR-3978, hsa-miR-194-3p, hsa-miR-593-3p, hsa-miR-106a-3p, hsa-miR-125a-3p, hsa-miR-151b, hsa-miR-30b-3p, hsa-miR-6754-5p, hsa-miR-548a-3p, hsa-miR-6726-5p, hsa-miR-486-5p, hsa-miR-1587, hsa-miR-532-3p, hsa-miR-6810-5p, hsa-miR-761, hsa-miR-767-5p, hsa-miR-4716-3p, hsa-miR-4312, hsa-miR-4421, hsa-miR-6886-3p, hsa-miR-363-3p, hsa-miR-4725-3p,
hsa-miR-520g-3p, hsa-miR-6876-3p, hsa-miR-6510-5p, hsa-miR-1304-5p, hsa-miR-4434, hsa-miR-3665, hsa-miR-548e-3p, hsa-miR-6730-5p, hsa-miR-7110-3p, hsa-miR-153-3p, hsa-miR-3157-3p, hsa-miR-634, hsa-miR-504-5p, hsa-miR-543, hsa-miR-6075, hsa-miR-143-3p, hsa-miR-6798-5p, hsa-miR-4300, hsa-miR-4753-5p, hsa-miR-3190-5p, hsa-miR-1250-3p, hsa-miR-1-3p, hsa-miR-6817-3p, hsa-miR-6880-5p, hsa-miR-29b-3p,
hsa-miR-495-5p, hsa-miR-1343-5p, hsa-miR-195-5p, hsa-miR-29a-3p, hsa-miR-3916, hsa-miR-6809-3p, hsa-miR-657, hsa-miR-5582-3p, hsa-miR-6864-3p, hsa-miR-3689a-3p, hsa-miR-3184-3p, hsa-miR-6838-5p, hsa-miR-4261, hsa-miR-129-5p, hsa-miR-6783-5p, hsa-miR-6808-5p, hsa-miR-3675-5p, hsa-let-7b-5p, hsa-miR-877-3p, hsa-miR-3191-3p, hsa-miR-3619-5p, hsa-miR-6835-3p, hsa-miR-4684-3p, hsa-miR-424-5p, hsa-miR-1827

microRNA set: supramolecular fiber organization (GO:0097435)
